Organism: Homo sapiens
Source: miEAA, miRBase Cluster precursor

microRNAs (3):
- hsa-mir-1264
- hsa-mir-764
- hsa-mir-1912

microRNA set: chrX 114639435 114652723
